# entacapone

Organism: Homo sapiens
Source: Harmonizome dataset CTD Gene-Chemical Interactions
Set type: chemical
Association: gene-chemical associations by manual literature curation
Measurement: association by literature curation

Genes (19):
UGT1A3 ACOX3 SULT2A1 PC HSD17B4 HSD17B13 UGT1A7 SNCA CLTC UGT1A9 COMT HBB AUH UGT1A1 ACSL1 ECHS1 UGT1A10 ADPRHL1 UGT1A8

Link: http://ctdbase.org/detail.go?type=chem&acc=C071192
